Organism: Homo sapiens
Source: Harmonizome
Significance values for all gene-SNP pairs testing likelihood that SNP affects gene expression

PPARG (chr3_12309807_A_C_b38; SNP on Chromosome 3 (Genotype Tissue Expression, rs58581416))
PCDH9 (chr13_67370528_A_G_b38; SNP on Chromosome 13 (Genotype Tissue Expression, rs61959484))
PLA2R1 (chr2_160080709_T_G_b38; SNP on Chromosome 2 (Genotype Tissue Expression, rs62175552))
LRRC37A2 (chr17_46276327_T_C_b38; SNP on Chromosome 17 (Genotype Tissue Expression, rs2668627))
NINL (chr20_25527369_G_A_b38; SNP on Chromosome 20 (Genotype Tissue Expression, rs6115204))
FASN (chr10_89011095_C_T_b38; SNP on Chromosome 10 (Genotype Tissue Expression, rs1571020))
CKAP2 (chr13_52458600_T_G_b38; SNP on Chromosome 13 (Genotype Tissue Expression, rs7328653))
PEX6 (chr6_42956686_G_T_b38; SNP on Chromosome 6 (Genotype Tissue Expression, rs4714640))
NDUFAF1 (chr15_41375428_G_A_b38; SNP on Chromosome 15 (Genotype Tissue Expression, rs28458941))
ARMH4 (chr14_58098586_C_T_b38; SNP on Chromosome 14 (Genotype Tissue Expression, rs10148434))
STMP1 (chr7_135560918_G_T_b38; SNP on Chromosome 7 (Genotype Tissue Expression, rs11535331))
GLCCI1 (chr7_7956651_A_G_b38; SNP on Chromosome 7 (Genotype Tissue Expression, rs37949))
ITM2A (chrX_79410861_C_G_b38; SNP on Chromosome X (Genotype Tissue Expression, rs5959346))
ODF2L (chr1_86341735_G_A_b38; SNP on Chromosome 1 (Genotype Tissue Expression, rs10873771))
RBL2 (chr16_53463133_A_G_b38; SNP on Chromosome 16 (Genotype Tissue Expression, rs11859538))
GPM6B, RAB9A (chrX_13894621_T_C_b38; SNP on Chromosome X (Genotype Tissue Expression, rs2214203))
MLC1 (chr22_50074796_TG_T_b38; SNP on Chromosome 22 (Genotype Tissue Expression, rs137924))
ATP8A1 (chr4_42605433_TA_T_b38; SNP on Chromosome 4 (Genotype Tissue Expression, rs33919669))
PYROXD2 (chr10_98410149_G_C_b38; SNP on Chromosome 10 (Genotype Tissue Expression, rs6584198))
TLR1 (chr4_38801292_A_G_b38; SNP on Chromosome 4 (Genotype Tissue Expression, rs5743593))
CP (chr3_149220559_T_C_b38; SNP on Chromosome 3 (Genotype Tissue Expression, rs1879169))
TCL1B (chr14_95688272_C_T_b38; SNP on Chromosome 14 (Genotype Tissue Expression, rs7143780))
AMOT (chrX_112857562_A_G_b38; SNP on Chromosome X (Genotype Tissue Expression, rs650886))
DISP2 (chr15_40430582_T_G_b38; SNP on Chromosome 15 (Genotype Tissue Expression, rs11634187))
TRPM5 (chr11_2442795_C_A_b38; SNP on Chromosome 11 (Genotype Tissue Expression, rs12277647))
B4GALT1 (chr9_33135087_G_A_b38; SNP on Chromosome 9 (Genotype Tissue Expression, rs913214))
SCAPER (chr15_76789893_T_A_b38; SNP on Chromosome 15 (Genotype Tissue Expression, rs35710279))
CATSPERE (chr1_244461333_G_C_b38; SNP on Chromosome 1 (Genotype Tissue Expression, rs3006006))
ARG2 (chr14_67622713_G_A_b38; SNP on Chromosome 14 (Genotype Tissue Expression, rs8013117))
SNX16 (chr8_81812296_A_T_b38; SNP on Chromosome 8 (Genotype Tissue Expression, rs774472))

Collection: GTEx eQTL 2025
